microRNA set: GIT2
Species: Homo sapiens
Database: miEAA, NPInter precursor

microRNAs (4):
- hsa-mir-181c
- hsa-mir-181d
- hsa-mir-210
- hsa-mir-26a-1
